Disease: pheochromocytoma/paraganglioma syndrome 5
Species: Drosophila melanogaster
Database: Alliance of Genome Resources disease annotations
Description: A paraganglioma characterized by the development of neuroendocrine tumors, usually in adulthood that has material_basis_in heterozygous mutation in the SDHA gene on chromosome 5p15.
Identifier: DOID:0061220
Synonyms: Paragangliomas 5; PGL5; PPGL5
Parent terms: is a Hereditary Paraganglioma-Pheochromocytoma Syndromes
Evidence codes: IEA electronic annotation

Associated genes (2):
- SdhAL (Succinate dehydrogenase, subunit A (flavoprotein)-like): implicated via orthology, IEA based on SDHA (Hsa)
- SdhA (Succinate dehydrogenase, subunit A (flavoprotein)): implicated via orthology, IEA based on SDHA (Hsa)
